BMPR2
Homo sapiens, Harmonizome dataset Pathway Commons Protein-Protein Interactions

bone morphogenetic protein receptor, type II (serine/threonine kinase). This gene encodes a member of the bone morphogenetic protein (BMP) receptor family of transmembrane serine/threonine kinases. The ligands of this receptor are BMPs, which are members of the TGF-beta superfamily. BMPs are involved in endochondral bone formation and embryogenesis. These proteins transduce their signals through the formation of heteromeric complexes of two different types of serine (threonine) kinase receptors: type I receptors of about 50-55 kD and type II receptors of about 70-80 kD. Type II receptors bind ligands in the absence of type I receptors, but they require their respective type I receptors for signaling, whereas type I receptors require their respective type II receptors for ligand binding. Mutations in this gene have been associated with primary pulmonary hypertension, both familial and fenfluramine-associated, and with pulmonary venoocclusive disease. [provided by RefSeq, Jul 2008] (NCBI Entrez Gene Database, 659)

Link: http://www.ncbi.nlm.nih.gov/gene/659
Set type: interacting protein
Association: protein-protein associations from low-throughput or high-throughput protein-protein interaction data
Measurement: association by data aggregation

Genes (73):
GDF6 SULT1E1 CRYAB DYNLT1 OC90 SMAD6 ACVR1B BMP2 TUBB NBEA GDF9 LIMK1 CCDC89 SMAD1 GCGR TRPC1 SMAD7 FKBP1A FOXL1 PDZRN3 FHL2 NOP56 CES3 CES1 ACTR8
FRS3 ACVR1 SMAD9 LSM10 BMP10 BMP6 HRAS FST PRKCB RABGGTA GDF2 TSR1 ARSA TOPBP1 BMPR1A MAP3K7 TUBB4A SMAD2 XIAP MOS MAPK8 TAB2 LMX1A TRIB3 TAB1
BMPR1B NRAS PRKG1 UBC MERTK TGFBR1 LSP1 SMAD5 BMP4 HNRNPR BMP7 CAV1 SMAD3 C4BPA MAP3K8 PPP1CC PMPCA CTBP1 TWF1 GDF5 RRAS BAMBI MAP3K7CL
